Organism: Homo sapiens
Source: Gene Ontology annotations
Aspect: biological process
Evidence codes: IEA electronic annotation; ISS sequence or structural similarity

Genes annotated directly (1):
- CRHR1 (corticotropin releasing hormone receptor 1): involved in, ISS; IEA

Further genes annotated to more specific terms (3):
ECRG4, TAC1, TSPO

GO term: regulation of corticosterone secretion
Any process that modulates the frequency, rate or extent of corticosterone secretion.
Identifier: GO:2000852
Parent terms: is a regulation of glucocorticoid secretion
Regulates: regulates corticosterone secretion
Child terms with annotated genes: negative regulation of corticosterone secretion (1); positive regulation of corticosterone secretion (2)
